NAC016 binding targets (part 1 of 2)
Arabidopsis thaliana, Plant Cistrome DAP-seq (O'Malley et al. 2016)

Family: NAC
Product: NAC domain containing protein 16
GEO sample: GSM1925541
Assay: DAP-seq on native, methylated leaf genomic DNA
Peaks: 15693
Target rule: peak summit from 1,000 bp upstream to 200 bp downstream of the gene start

Genes with a peak near their start (4464):
3BETAHSD/D1, 5PTase12, A/N-InvC, A/N-InvD, A7, AAC3, AAE14, AAE15, AAE17, AARE, ABC1, ABC4, ABCA11, ABCA12, ABCA3, ABCA5, ABCA6, ABCA7, ABCA8, ABCB11, ABCB12, ABCB17, ABCB21, ABCB3, ABCB4,
ABCC1, ABCC10, ABCC13, ABCC15, ABCC3, ABCC5, ABCC7, ABCE3, ABCF1, ABCF2, ABCG10, ABCG12, ABCG16, ABCG2, ABCG20, ABCG26, ABCG28, ABCG31, ABCG35, ABCG4, ABCG41, ABCI16, ABCI17, ABCI19, ABCI9,
ABI4, ABI5, ABIL4, ABO6, ABR1, ABS2, ACA10, ACA9, ACBP2, ACC2, ACHT1, ACHT3, ACL5, ACLB-2, ACO3, ACOS5, ACP4, ACR8, ACS11, ACS2, ACS7, ACS8, ACT9, ACX2, ACYB-2,
ADF5, ADH1, AFP2, AGC1.5, AGC1.7, AGC2-1, AGL101, AGL103, AGL30, AGL38, AGL51, AGL52, AGL55, AGL56, AGL78, AGL83, AGL86, AGL89, AGL93, AGO6, AGP13, AGP14, AGP15, AGP19, AGP5,
AGY1, AHG1, AHL1, AHL18, AIG1, AIP3, AIRP1, AIRP2, AKR4C8, AL7, ALA2, ALAAT2, ALB1, ALD1, ALDH3H1, ALDH5F1, ALE2, ALIS5, ALMT6, AMT1;3, AMT1;5, AMY1, ANAC087, ANN5, ANNAT4,
ANT, ANX2, AO1, AOC1, AOX1A, AOX1B, APC6, APD2, APD4, APE1, APG10, APK2A, APO4, APS2, APT2, APX3, APX6, APY1, AQI, ARASP, ARCK1, ARFA1D, ARG1, ARI10, ARI12,
ARI13, ARI15, ARI16, ARI4, ARI9, ARLA1C, ARO1, ARO4, ARP2, ARP7, ARP8, ASHR2, ASML2, ASN3, ASP2, AT1G01170, AT1G01180, AT1G01260, AT1G01320, AT1G01390, AT1G01440, AT1G01448, AT1G01453, AT1G01630, AT1G01640,
AT1G01990, AT1G02330, AT1G02380, AT1G02391, AT1G02540, AT1G02550, AT1G02570, AT1G02575, AT1G02670, AT1G02740, AT1G02750, AT1G03020, AT1G03022, AT1G03070, AT1G03400, AT1G03640, AT1G03660, AT1G03670, AT1G03730, AT1G03740, AT1G03830, AT1G03910, AT1G03990, AT1G04000, AT1G04090,
AT1G04140, AT1G04150, AT1G04171, AT1G04295, AT1G04340, AT1G04390, AT1G04420, AT1G04555, AT1G04680, AT1G04850, AT1G05060, AT1G05205, AT1G05210, AT1G05240, AT1G05270, AT1G05330, AT1G05370, AT1G05510, AT1G05562, AT1G05577, AT1G05615, AT1G05670, AT1G05675, AT1G05700, AT1G05870,
AT1G05925, AT1G05930, AT1G05960, AT1G05990, AT1G06030, AT1G06135, AT1G06137, AT1G06148, AT1G06330, AT1G06340, AT1G06440, AT1G06450, AT1G06645, AT1G06923, AT1G06925, AT1G07120, AT1G07190, AT1G07450, AT1G07460, AT1G07740, AT1G07750, AT1G07795, AT1G08040, AT1G08170, AT1G08340,
AT1G08790, AT1G09026, AT1G09170, AT1G09176, AT1G09190, AT1G09370, AT1G09400, AT1G09410, AT1G09575, AT1G09580, AT1G09710, AT1G09750, AT1G09820, AT1G09870, AT1G09880, AT1G09890, AT1G09900, AT1G09920, AT1G09935, AT1G10020, AT1G10050, AT1G10090, AT1G10220, AT1G10530, AT1G10580,
AT1G10790, AT1G10800, AT1G10810, AT1G10980, AT1G11030, AT1G11210, AT1G11240, AT1G11440, AT1G11490, AT1G11500, AT1G11510, AT1G11520, AT1G11572, AT1G11620, AT1G11684, AT1G11800, AT1G11850, AT1G11860, AT1G11920, AT1G11930, AT1G12000, AT1G12130, AT1G12150, AT1G12160, AT1G12460,
AT1G12850, AT1G12855, AT1G12960, AT1G13160, AT1G13200, AT1G13370, AT1G13380, AT1G13480, AT1G13485, AT1G13570, AT1G13640, AT1G13670, AT1G13820, AT1G13920, AT1G14060, AT1G14180, AT1G14260, AT1G14270, AT1G14315, AT1G14390, AT1G14640, AT1G14688, AT1G14780, AT1G14940, AT1G15175,
AT1G15180, AT1G15190, AT1G15405, AT1G15410, AT1G15590, AT1G15790, AT1G15860, AT1G16225, AT1G16310, AT1G16350, AT1G16560, AT1G16905, AT1G16940, AT1G17030, AT1G17160, AT1G17310, AT1G17510, AT1G17615, AT1G17620, AT1G17960, AT1G18060, AT1G18265, AT1G18390, AT1G18410, AT1G18420,
AT1G18430, AT1G18440, AT1G18486, AT1G18490, AT1G18530, AT1G18900, AT1G18960, AT1G19020, AT1G19040, AT1G19230, AT1G19370, AT1G19390, AT1G19485, AT1G19490, AT1G19530, AT1G19650, AT1G19660, AT1G19690, AT1G19715, AT1G19830, AT1G19930, AT1G20130, AT1G20170, AT1G20180, AT1G20240,
AT1G20290, AT1G20400, AT1G20520, AT1G20670, AT1G20680, AT1G20750, AT1G20760, AT1G20870, AT1G20875, AT1G20890, AT1G20920, AT1G21070, AT1G21340, AT1G21470, AT1G21520, AT1G21528, AT1G21529, AT1G21990, AT1G22080, AT1G22270, AT1G22290, AT1G22430, AT1G22510, AT1G22651, AT1G22660,
AT1G22790, AT1G22882, AT1G22885, AT1G22900, AT1G22910, AT1G23037, AT1G23040, AT1G23180, AT1G23450, AT1G23510, AT1G23520, AT1G23530, AT1G23560, AT1G23590, AT1G23600, AT1G23650, AT1G23710, AT1G23830, AT1G23840, AT1G23940, AT1G24030, AT1G24062, AT1G24068, AT1G24095, AT1G24147,
AT1G24200, AT1G24210, AT1G24220, AT1G24250, AT1G24267, AT1G24420, AT1G24430, AT1G24530, AT1G24560, AT1G24575, AT1G24580, AT1G25300, AT1G26200, AT1G26270, AT1G26300, AT1G26350, AT1G26390, AT1G26400, AT1G26410, AT1G26420, AT1G26430, AT1G26580, AT1G26650, AT1G26680, AT1G26730,
AT1G26762, AT1G26797, AT1G26798, AT1G26800, AT1G26970, AT1G27000, AT1G27050, AT1G27260, AT1G27270, AT1G27290, AT1G27660, AT1G27690, AT1G27700, AT1G27990, AT1G28000, AT1G28020, AT1G28030, AT1G28260, AT1G28281, AT1G28395, AT1G28590, AT1G28600, AT1G28610, AT1G28930, AT1G28940,
AT1G29000, AT1G29020, AT1G29025, AT1G29100, AT1G29290, AT1G29465, AT1G29480, AT1G29570, AT1G29580, AT1G29660, AT1G29700, AT1G29720, AT1G29870, AT1G29880, AT1G30130, AT1G30170, AT1G30350, AT1G30455, AT1G30515, AT1G30660, AT1G30670, AT1G30680, AT1G30730, AT1G30750, AT1G30870,
AT1G30890, AT1G30910, AT1G31000, AT1G31050, AT1G31080, AT1G31220, AT1G31240, AT1G31370, AT1G31390, AT1G31520, AT1G31550, AT1G31720, AT1G31935, AT1G32030, AT1G32140, AT1G32220, AT1G32250, AT1G32600, AT1G32670, AT1G32690, AT1G32710, AT1G32910, AT1G32920, AT1G32950, AT1G33290,
AT1G33420, AT1G33430, AT1G33440, AT1G33470, AT1G33475, AT1G33670, AT1G33710, AT1G33840, AT1G33925, AT1G34050, AT1G34420, AT1G34480, AT1G34490, AT1G34570, AT1G34575, AT1G35210, AT1G35330, AT1G35420, AT1G35900, AT1G36230, AT1G36240, AT1G36922, AT1G42980, AT1G43010, AT1G43600,
AT1G43630, AT1G44080, AT1G44130, AT1G44180, AT1G45100, AT1G45238, AT1G45240, AT1G45545, AT1G46840, AT1G46912, AT1G46984, AT1G47280, AT1G47390, AT1G47400, AT1G47680, AT1G47810, AT1G47885, AT1G48120, AT1G48190, AT1G48195, AT1G48220, AT1G48360, AT1G48400, AT1G48430, AT1G48510,
AT1G48610, AT1G48700, AT1G48745, AT1G48953, AT1G48970, AT1G49110, AT1G49260, AT1G49280, AT1G49330, AT1G49390, AT1G49405, AT1G49650, AT1G49690, AT1G49730, AT1G49800, AT1G49830, AT1G49832, AT1G49870, AT1G49900, AT1G49975, AT1G50070, AT1G50100, AT1G50220, AT1G50390, AT1G50400,
AT1G50575, AT1G50580, AT1G50680, AT1G50690, AT1G50870, AT1G50890, AT1G50910, AT1G50920, AT1G50930, AT1G51055, AT1G51120, AT1G51650, AT1G51720, AT1G51840, AT1G51900, AT1G51930, AT1G51970, AT1G52155, AT1G52220, AT1G52300, AT1G52325, AT1G52330, AT1G52343, AT1G52347, AT1G52430,
AT1G52450, AT1G52540, AT1G52550, AT1G52615, AT1G52618, AT1G52620, AT1G52650, AT1G52680, AT1G52780, AT1G52910, AT1G52950, AT1G53025, AT1G53030, AT1G53325, AT1G53366, AT1G53370, AT1G53440, AT1G53550, AT1G53620, AT1G53633, AT1G53705, AT1G53790, AT1G53800, AT1G53815, AT1G53820,
AT1G53930, AT1G53950, AT1G54220, AT1G54640, AT1G55040, AT1G55070, AT1G55160, AT1G55210, AT1G55240, AT1G55450, AT1G55460, AT1G55660, AT1G55675, AT1G55690, AT1G55760, AT1G55830, AT1G55840, AT1G56140, AT1G56145, AT1G56150, AT1G56180, AT1G56310, AT1G56380, AT1G56400, AT1G56415,
AT1G56500, AT1G56540, AT1G56620, AT1G56700, AT1G56730, AT1G56740, AT1G57565, AT1G57630, AT1G57690, AT1G57720, AT1G58037, AT1G58120, AT1G58122, AT1G58170, AT1G58220, AT1G58225, AT1G58602, AT1G59453, AT1G59570, AT1G59722, AT1G59850, AT1G59860, AT1G59950, AT1G60080, AT1G60240,
AT1G60300, AT1G60380, AT1G60460, AT1G60505, AT1G60750, AT1G60830, AT1G61065, AT1G61095, AT1G61097, AT1G61150, AT1G61360, AT1G61400, AT1G61475, AT1G61480, AT1G61540, AT1G61610, AT1G61640, AT1G61710, AT1G61760, AT1G61880, AT1G61930, AT1G62150, AT1G62160, AT1G62170, AT1G62310,
AT1G62490, AT1G62630, AT1G62690, AT1G62820, AT1G62870, AT1G62935, AT1G62950, AT1G63100, AT1G63105, AT1G63110, AT1G63340, AT1G63350, AT1G63360, AT1G63430, AT1G63510, AT1G63520, AT1G63530, AT1G63535, AT1G63550, AT1G63570, AT1G63580, AT1G64010, AT1G64020, AT1G64050, AT1G64107,
AT1G64180, AT1G64320, AT1G64330, AT1G64360, AT1G64600, AT1G64625, AT1G64680, AT1G64800, AT1G64910, AT1G64920, AT1G65000, AT1G65080, AT1G65110, AT1G65120, AT1G65130, AT1G65140, AT1G65150, AT1G65160, AT1G65170, AT1G65200, AT1G65230, AT1G65541, AT1G65830, AT1G65907, AT1G66130,
AT1G66460, AT1G66810, AT1G66820, AT1G66910, AT1G66920, AT1G66930, AT1G66940, AT1G67000, AT1G67020, AT1G67130, AT1G67238, AT1G67300, AT1G67470, AT1G67520, AT1G67650, AT1G67660, AT1G67800, AT1G67855, AT1G67856, AT1G67870, AT1G67920, AT1G68140, AT1G68410, AT1G68420, AT1G68730,
AT1G68850, AT1G68940, AT1G68960, AT1G69400, AT1G69480, AT1G69550, AT1G69572, AT1G69630, AT1G69790, AT1G69860, AT1G69890, AT1G70110, AT1G70120, AT1G70380, AT1G70420, AT1G70550, AT1G70780, AT1G70782, AT1G70949, AT1G70970, AT1G71015, AT1G71070, AT1G71280, AT1G71290, AT1G71300,
AT1G71370, AT1G71530, AT1G71700, AT1G71865, AT1G71940, AT1G72220, AT1G72290, AT1G72350, AT1G72460, AT1G72490, AT1G72620, AT1G72720, AT1G72760, AT1G72790, AT1G72800, AT1G72880, AT1G73040, AT1G73110, AT1G73120, AT1G73160, AT1G73340, AT1G73480, AT1G73602, AT1G73710, AT1G73780,
AT1G73875, AT1G73885, AT1G73890, AT1G73950, AT1G73980, AT1G74060, AT1G74220, AT1G74410, AT1G74458, AT1G74750, AT1G74800, AT1G74820, AT1G74870, AT1G74875, AT1G74910, AT1G74929, AT1G75090, AT1G75140, AT1G75170, AT1G75200, AT1G75230, AT1G75580, AT1G75600, AT1G75720, AT1G75730,
AT1G75770, AT1G75810, AT1G76200, AT1G76250, AT1G76360, AT1G76550, AT1G76570, AT1G76580, AT1G76590, AT1G76700, AT1G76770, AT1G76780, AT1G76830, AT1G76892, AT1G77030, AT1G77100, AT1G77150, AT1G77250, AT1G77480, AT1G77550, AT1G77560, AT1G77570, AT1G77730, AT1G77750, AT1G77830,
AT1G77840, AT1G77880, AT1G77890, AT1G77932, AT1G77992, AT1G78040, AT1G78190, AT1G78265, AT1G78280, AT1G78420, AT1G78520, AT1G78530, AT1G78750, AT1G78760, AT1G78820, AT1G78830, AT1G78940, AT1G78990, AT1G79080, AT1G79240, AT1G79260, AT1G79390, AT1G79480, AT1G79540, AT1G79630,
AT1G79640, AT1G79910, AT1G80060, AT1G80150, AT1G80220, AT1G80230, AT1G80290, AT1G80320, AT1G80470, AT1G80500, AT1G80530, AT1G80580, AT1G80930, AT1G80940, AT2G01023, AT2G01300, AT2G01554, AT2G01560, AT2G01800, AT2G01870, AT2G02410, AT2G02440, AT2G02720, AT2G02730, AT2G02890,
AT2G02900, AT2G02970, AT2G03010, AT2G03130, AT2G03230, AT2G03250, AT2G03460, AT2G03565, AT2G03580, AT2G03610, AT2G03780, AT2G03790, AT2G04039, AT2G04045, AT2G04050, AT2G04070, AT2G04495, AT2G04680, AT2G04840, AT2G05060, AT2G05185, AT2G05330, AT2G05360, AT2G05420, AT2G05430,
AT2G05580, AT2G05600, AT2G05910, AT2G05920, AT2G06908, AT2G07000, AT2G07213, AT2G07362, AT2G07687, AT2G10260, AT2G10930, AT2G11620, AT2G11778, AT2G12461, AT2G12475, AT2G12875, AT2G13125, AT2G13630, AT2G13660, AT2G14500, AT2G14800, AT2G15128, AT2G15130, AT2G15325, AT2G15345,
AT2G15500, AT2G15640, AT2G15670, AT2G15695, AT2G16300, AT2G16360, AT2G16450, AT2G16460, AT2G17010, AT2G17670, AT2G17710, AT2G17740, AT2G17845, AT2G17920, AT2G18180, AT2G18190, AT2G18193, AT2G18270, AT2G18330, AT2G18340, AT2G18670, AT2G18720, AT2G18721, AT2G18860, AT2G18900,
AT2G18917, AT2G19080, AT2G19210, AT2G19310, AT2G19410, AT2G19530, AT2G19630, AT2G19680, AT2G19700, AT2G19710, AT2G19890, AT2G19893, AT2G19920, AT2G20110, AT2G20270, AT2G20360, AT2G20380, AT2G20515, AT2G20720, AT2G20760, AT2G20805, AT2G20970, AT2G21100, AT2G21195, AT2G21210,
AT2G21220, AT2G21300, AT2G21340, AT2G21360, AT2G21630, AT2G21640, AT2G21820, AT2G21830, AT2G21980, AT2G22241, AT2G22360, AT2G22370, AT2G22380, AT2G22650, AT2G22660, AT2G22820, AT2G22955, AT2G23060, AT2G23270, AT2G23348, AT2G23390, AT2G23400, AT2G23690, AT2G23834, AT2G23890,
AT2G23960, AT2G24130, AT2G24170, AT2G24255, AT2G24300, AT2G24360, AT2G24370, AT2G24380, AT2G24390, AT2G24410, AT2G24420, AT2G24510, AT2G24545, AT2G24620, AT2G24830, AT2G24834, AT2G25330, AT2G25500, AT2G25510, AT2G25590, AT2G25830, AT2G26240, AT2G26440, AT2G26450, AT2G26730,
AT2G26800, AT2G26865, AT2G27160, AT2G27310, AT2G27410, AT2G27505, AT2G27520, AT2G27670, AT2G27700, AT2G27710, AT2G27900, AT2G27940, AT2G27950, AT2G28105, AT2G28970, AT2G29040, AT2G29065, AT2G29220, AT2G29250, AT2G29300, AT2G29360, AT2G29452, AT2G29520, AT2G29679, AT2G29780,
AT2G29790, AT2G29800, AT2G29810, AT2G29820, AT2G29870, AT2G29930, AT2G29995, AT2G30160, AT2G30180, AT2G30505, AT2G30540, AT2G30550, AT2G30600, AT2G30660, AT2G30690, AT2G30780, AT2G30830, AT2G30840, AT2G30850, AT2G30942, AT2G31035, AT2G31141, AT2G31335, AT2G31345, AT2G31410,
AT2G31460, AT2G31710, AT2G31725, AT2G31850, AT2G31862, AT2G31920, AT2G31985, AT2G32020, AT2G32050, AT2G32130, AT2G32380, AT2G32470, AT2G32500, AT2G32520, AT2G32600, AT2G32630, AT2G32820, AT2G32870, AT2G32880, AT2G32905, AT2G32910, AT2G33090, AT2G33180, AT2G33200, AT2G33220,
AT2G33300, AT2G33585, AT2G33655, AT2G33796, AT2G33845, AT2G33855, AT2G34030, AT2G34170, AT2G34224, AT2G34230, AT2G34238, AT2G34240, AT2G34290, AT2G34380, AT2G34400, AT2G34450, AT2G34460, AT2G34540, AT2G34580, AT2G34610, AT2G34890, AT2G34910, AT2G34970, AT2G35120, AT2G35215,
AT2G35420, AT2G35430, AT2G35470, AT2G35480, AT2G35605, AT2G35744, AT2G35747, AT2G35750, AT2G35820, AT2G35880, AT2G35900, AT2G36053, AT2G36130, AT2G36261, AT2G36430, AT2G36540, AT2G36571, AT2G36580, AT2G36920, AT2G36930, AT2G36940, AT2G37070, AT2G37110, AT2G37310, AT2G37320,
AT2G37400, AT2G37440, AT2G37470, AT2G37660, AT2G37800, AT2G38100, AT2G38150, AT2G38350, AT2G38365, AT2G38380, AT2G38410, AT2G38420, AT2G38570, AT2G38790, AT2G38800, AT2G38823, AT2G38905, AT2G38920, AT2G39260, AT2G39270, AT2G39320, AT2G39630, AT2G39650, AT2G39670, AT2G39782,
AT2G39790, AT2G39855, AT2G39920, AT2G40081, AT2G40130, AT2G40230, AT2G40316, AT2G40390, AT2G40710, AT2G40780, AT2G40815, AT2G40860, AT2G40910, AT2G40990, AT2G41150, AT2G41160, AT2G41360, AT2G41380, AT2G41390, AT2G41415, AT2G41445, AT2G41470, AT2G41473, AT2G41475, AT2G41480,
AT2G41600, AT2G41610, AT2G41730, AT2G41840, AT2G41910, AT2G41950, AT2G42180, AT2G42190, AT2G42220, AT2G42247, AT2G42290, AT2G42300, AT2G42330, AT2G42360, AT2G42450, AT2G42470, AT2G42560, AT2G42670, AT2G42730, AT2G42750, AT2G42760, AT2G42910, AT2G42920, AT2G42930, AT2G42980,
AT2G43140, AT2G43240, AT2G43250, AT2G43261, AT2G43280, AT2G43320, AT2G43480, AT2G43540, AT2G43700, AT2G43720, AT2G43880, AT2G43890, AT2G43930, AT2G43960, AT2G44070, AT2G44175, AT2G44290, AT2G44320, AT2G44360, AT2G44390, AT2G44400, AT2G44580, AT2G44600, AT2G44710, AT2G44730,
AT2G44930, AT2G45023, AT2G45040, AT2G45300, AT2G45360, AT2G45406, AT2G45590, AT2G45610, AT2G45620, AT2G45720, AT2G45840, AT2G46170, AT2G46308, AT2G46490, AT2G46494, AT2G46495, AT2G46600, AT2G46630, AT2G46995, AT2G47010, AT2G47200, AT2G47210, AT2G47530, AT2G47560, AT2G47710,
AT2G47880, AT2G47890, AT2G47895, AT3G01030, AT3G01085, AT3G01190, AT3G01202, AT3G01210, AT3G01250, AT3G01270, AT3G01472, AT3G01513, AT3G01760, AT3G01850, AT3G01860, AT3G01961, AT3G02100, AT3G02280, AT3G02290, AT3G02370, AT3G02450, AT3G02460, AT3G02468, AT3G02590, AT3G02650,
AT3G02670, AT3G02840, AT3G03060, AT3G03070, AT3G03270, AT3G03280, AT3G03320, AT3G03405, AT3G03510, AT3G03680, AT3G03826, AT3G03845, AT3G03847, AT3G03852, AT3G03880, AT3G04050, AT3G04150, AT3G04170, AT3G04200, AT3G04250, AT3G04270, AT3G04360, AT3G04440, AT3G04525, AT3G04540,
AT3G04590, AT3G04600, AT3G04640, AT3G04660, AT3G04900, AT3G04903, AT3G05070, AT3G05130, AT3G05160, AT3G05170, AT3G05193, AT3G05260, AT3G05327, AT3G05350, AT3G05440, AT3G05625, AT3G05741, AT3G05746, AT3G05858, AT3G05950, AT3G06090, AT3G06220, AT3G06240, AT3G06280, AT3G06460,
AT3G06470, AT3G06520, AT3G06640, AT3G06780, AT3G07030, AT3G07070, AT3G07115, AT3G07470, AT3G07480, AT3G07500, AT3G07570, AT3G07700, AT3G07720, AT3G07760, AT3G07910, AT3G08490, AT3G08600, AT3G08636, AT3G08740, AT3G08947, AT3G09020, AT3G09040, AT3G09110, AT3G09120, AT3G09160,
AT3G09320, AT3G09330, AT3G09340, AT3G09405, AT3G09510, AT3G09540, AT3G09550, AT3G09570, AT3G09800, AT3G09870, AT3G09960, AT3G10030, AT3G10060, AT3G10240, AT3G10320, AT3G10350, AT3G10580, AT3G10680, AT3G10840, AT3G10845, AT3G10930, AT3G10986, AT3G11285, AT3G11310, AT3G11350,
AT3G11370, AT3G11380, AT3G11385, AT3G11395, AT3G11402, AT3G11415, AT3G11510, AT3G11560, AT3G11600, AT3G11640, AT3G11770, AT3G12130, AT3G12410, AT3G12540, AT3G12545, AT3G12710, AT3G12775, AT3G12850, AT3G12860, AT3G12880, AT3G12950, AT3G12955, AT3G13061, AT3G13062, AT3G13230,
AT3G13275, AT3G13277, AT3G13310, AT3G13335, AT3G13432, AT3G13500, AT3G13600, AT3G13800, AT3G13882, AT3G13900, AT3G13950, AT3G14100, AT3G14170, AT3G14390, AT3G14510, AT3G14595, AT3G14700, AT3G14710, AT3G14780, AT3G14855, AT3G14970, AT3G15040, AT3G15055, AT3G15111, AT3G15180,
AT3G15220, AT3G15240, AT3G15290, AT3G15420, AT3G15430, AT3G15460, AT3G15536, AT3G15770, AT3G15860, AT3G15870, AT3G15960, AT3G16200, AT3G16210, AT3G16350, AT3G16510, AT3G16851, AT3G16880, AT3G16990, AT3G17265, AT3G17530, AT3G17620, AT3G17626, AT3G17770, AT3G17780, AT3G17845,
AT3G17900, AT3G18120, AT3G18170, AT3G18180, AT3G18280, AT3G18430, AT3G18560, AT3G18620, AT3G18640, AT3G18670, AT3G18680, AT3G18840, AT3G18880, AT3G18950, AT3G18957, AT3G18960, AT3G19235, AT3G19274, AT3G19500, AT3G19508, AT3G19610, AT3G19615, AT3G19790, AT3G20155, AT3G20160,
AT3G20180, AT3G20200, AT3G20220, AT3G20362, AT3G20430, AT3G20510, AT3G20555, AT3G20557, AT3G20640, AT3G20650, AT3G20655, AT3G20710, AT3G20720, AT3G20850, AT3G20978, AT3G21080, AT3G21120, AT3G21130, AT3G21140, AT3G21210, AT3G21310, AT3G21338, AT3G21460, AT3G21570, AT3G21610,
AT3G21650, AT3G21680, AT3G21755, AT3G21781, AT3G21790, AT3G21945, AT3G22010, AT3G22030, AT3G22040, AT3G22080, AT3G22415, AT3G22440, AT3G22490, AT3G22720, AT3G22800, AT3G22850, AT3G23270, AT3G23330, AT3G23350, AT3G23390, AT3G23420, AT3G23460, AT3G23570, AT3G23955, AT3G23960,
AT3G24030, AT3G24060, AT3G24093, AT3G24100, AT3G24210, AT3G24250, AT3G24332, AT3G24542, AT3G24570, AT3G24580, AT3G24710, AT3G24780, AT3G24850, AT3G24860, AT3G25014, AT3G25030, AT3G25099, AT3G25233, AT3G25240, AT3G25460, AT3G25470, AT3G25545, AT3G25550, AT3G25570, AT3G25572,
AT3G25573, AT3G25577, AT3G25580, AT3G25597, AT3G25610, AT3G25960, AT3G26050, AT3G26115, AT3G26130, AT3G26140, AT3G26580, AT3G26610, AT3G26730, AT3G26880, AT3G26935, AT3G26990, AT3G27025, AT3G27027, AT3G27030, AT3G27090, AT3G27150, AT3G27770, AT3G27835, AT3G27865, AT3G27880,
AT3G27900, AT3G28190, AT3G28223, AT3G28230, AT3G28321, AT3G28510, AT3G28560, AT3G28570, AT3G28580, AT3G28610, AT3G28780, AT3G28830, AT3G29300, AT3G29340, AT3G29410, AT3G29431, AT3G29720, AT3G29830, AT3G30220, AT3G30705, AT3G30805, AT3G30840, AT3G30849, AT3G31068, AT3G32030,
AT3G32160, AT3G41761, AT3G42148, AT3G42150, AT3G42850, AT3G43180, AT3G43230, AT3G43580, AT3G43623, AT3G43829, AT3G43850, AT3G43910, AT3G43930, AT3G43970, AT3G44006, AT3G44090, AT3G44100, AT3G44180, AT3G44220, AT3G44510, AT3G44755, AT3G44760, AT3G44765, AT3G44780, AT3G44783,
AT3G44805, AT3G44810, AT3G44970, AT3G45070, AT3G45230, AT3G45310, AT3G45320, AT3G45330, AT3G45390, AT3G45400, AT3G45410, AT3G45470, AT3G45500, AT3G45510, AT3G45540, AT3G45680, AT3G45710, AT3G45730, AT3G45740, AT3G45760, AT3G45950, AT3G45955, AT3G45965, AT3G45990, AT3G46050,
AT3G46070, AT3G46260, AT3G46300, AT3G46600, AT3G46690, AT3G46700, AT3G46730, AT3G46800, AT3G46880, AT3G46890, AT3G46901, AT3G47080, AT3G47180, AT3G47380, AT3G47610, AT3G47660, AT3G48020, AT3G48200, AT3G48390, AT3G48450, AT3G48510, AT3G48790, AT3G48840, AT3G49051, AT3G49190,
AT3G49210, AT3G49300, AT3G49305, AT3G49400, AT3G49440, AT3G49601, AT3G49725, AT3G49970, AT3G50030, AT3G50160, AT3G50290, AT3G50373, AT3G50400, AT3G50430, AT3G50610, AT3G50640, AT3G50674, AT3G50695, AT3G50710, AT3G50751, AT3G50790, AT3G50800, AT3G50835, AT3G50895, AT3G50910,
AT3G51190, AT3G51200, AT3G51220, AT3G51320, AT3G51325, AT3G51360, AT3G51670, AT3G52155, AT3G52260, AT3G52320, AT3G52330, AT3G52345, AT3G52350, AT3G52490, AT3G52510, AT3G52605, AT3G52620, AT3G52690, AT3G52700, AT3G52742, AT3G52748, AT3G53040, AT3G53170, AT3G53250, AT3G53294,
AT3G53320, AT3G53400, AT3G53402, AT3G53490, AT3G53550, AT3G53810, AT3G53980, AT3G54000, AT3G54040, AT3G54130, AT3G54290, AT3G54410, AT3G54440, AT3G54450, AT3G54520, AT3G54530, AT3G54804, AT3G55080, AT3G55190, AT3G55310, AT3G55550, AT3G55710, AT3G55860, AT3G55920, AT3G56010,
AT3G56180, AT3G56230, AT3G56350, AT3G56360, AT3G56410, AT3G56510, AT3G56540, AT3G56610, AT3G56740, AT3G56760, AT3G56930, AT3G57072, AT3G57250, AT3G57280, AT3G57340, AT3G57360, AT3G57460, AT3G57540, AT3G57720, AT3G57790, AT3G57800, AT3G57840, AT3G57850, AT3G57890, AT3G57960,
AT3G58020, AT3G58150, AT3G58210, AT3G58220, AT3G58230, AT3G58250, AT3G58270, AT3G58300, AT3G58320, AT3G58330, AT3G58340, AT3G58360, AT3G58400, AT3G58420, AT3G58530, AT3G58570, AT3G58820, AT3G58860, AT3G58877, AT3G59120, AT3G59130, AT3G59240, AT3G59260, AT3G59330, AT3G59455,
AT3G59590, AT3G59620, AT3G59710, AT3G59840, AT3G59845, AT3G60050, AT3G60075, AT3G60110, AT3G60260, AT3G60286, AT3G60328, AT3G60340, AT3G60410, AT3G60480, AT3G60490, AT3G60580, AT3G60680, AT3G60760, AT3G60910, AT3G60920, AT3G60960, AT3G61035, AT3G61111, AT3G61260, AT3G61300,
AT3G61340, AT3G61410, AT3G61720, AT3G61750, AT3G61755, AT3G61930, AT3G61950, AT3G62260, AT3G62270, AT3G62460, AT3G62630, AT3G62710, AT3G62850, AT3G63003, AT3G63006, AT3G63040, AT3G63070, AT3G63290, AT3G63360, AT3G63380, AT4G00030, AT4G00165, AT4G00232, AT4G00234, AT4G00290,
AT4G00300, AT4G00315, AT4G00350, AT4G00580, AT4G00610, AT4G00651, AT4G00780, AT4G00893, AT4G00990, AT4G01023, AT4G01130, AT4G01230, AT4G01270, AT4G01533, AT4G01535, AT4G01570, AT4G01640, AT4G01760, AT4G01810, AT4G01985, AT4G02170, AT4G02200, AT4G02230, AT4G02425, AT4G02530,
AT4G02760, AT4G02870, AT4G02930, AT4G03120, AT4G03290, AT4G03370, AT4G03450, AT4G03620, AT4G03630, AT4G03830, AT4G04090, AT4G04404, AT4G04690, AT4G04972, AT4G04980, AT4G05030, AT4G05040, AT4G05240, AT4G05260, AT4G05265, AT4G05270, AT4G05310, AT4G05380, AT4G05494, AT4G05540
